# autophagosome organization

Organism: Homo sapiens
Source: miEAA, miRPathDB GO Biological process mature

microRNAs (7):
- hsa-miR-16-5p
- hsa-miR-497-5p
- hsa-miR-195-5p
- hsa-miR-15a-5p
- hsa-miR-17-5p
- hsa-miR-424-5p
- hsa-miR-15b-5p
